# Short Femur MP:0003109

Organism: Mus musculus
Source: Enrichr library MGI Mammalian Phenotype Level 4 2024
Set type: genes associated with a phenotype
Resource: http://www.informatics.jax.org/

Genes (119):
Mmp9, Nos3, Gli3, Epyc, Asap1, Gli2, Il6st, Tent5a, Pappa2, Csgalnact1, Kl, Rpl5, Fgfr3, Igfals, Gdf5, Hspg2, Ror2, Msx2, Pitx1, Lrrk1, Ank, Pip4k2b, Fam20b, Inpp4b, Chst11,
Tg, Thra, Mmp13, Clec11a, Traf6, Postn, Ibsp, Gper1, Tbx15, Vkorc1, Irs1, Npffr2, Zfhx4, Itga10, Kpna6, Slc39a14, Gpc6, Mir140, Cbs, Acan, Tbx4, Gnas, Lep, Rpl38, Thrb,
Ptpn11, Clec2d, Drd2, Ifitm5, Hoxc10, Scube2, Ppib, Ghr, Nabp2, Pthlh, P3h1, Jdp2, Scube3, Esr1, Phospho1, Idua, Ift172, Bpnt2, Arid4a, Evc2, Ghrhr, Clstn3, Uxs1, Comp, Bmp5,
Chsy3, Slc13a1, Lepr, Fgf9, Runx3, Cilk1, Pbxip1, B3gat3, Ptpn2, Cemip, Duox2, Inpp5d, Ggt1, Slc10a7, Evc, Vdr, Notch2, Egr2, Col10a1, Mstn, Prkg2, Fgf23, Col12a1, Hells, Il10,
Phex, Dmp1, Twsg1, Npr2, Pign, Col2a1, Col1a1, Mc3r, Aktip, Tmem53, Xylt1, Smpd3, Bgn, Arsb, Chpf, Chsy1, Dym, Ostm1, Sh3pxd2b
